Organism: Mus musculus
Source: Gene Ontology annotations
Aspect: biological process
Evidence codes: IBA biological aspect of ancestor; IEA electronic annotation; IMP mutant phenotype; ISO sequence orthology

Genes annotated directly (8):
- Tapbpl (TAP binding protein-like): involved in, IBA; IEA; ISO
- Tap1 (transporter 1, ATP-binding cassette, sub-family B (MDR/TAP)): acts upstream of or within, ISO
- Tap2 (transporter 2, ATP-binding cassette, sub-family B (MDR/TAP)): acts upstream of or within, ISO
- Pdia3 (protein disulfide isomerase associated 3): involved in, IEA; ISO
- Erap1 (endoplasmic reticulum aminopeptidase 1): acts upstream of or within, ISO
- Tapbp (TAP binding protein): acts upstream of or within, ISO | involved in, IBA; IEA; ISO
- B2m (beta-2 microglobulin): involved in, IEA; ISO
- Calr (calreticulin): acts upstream of or within, ISO | involved in, IMP PMID:11825569; ISO

GO term: peptide antigen assembly with MHC class I protein complex
The binding of a peptide to the antigen binding groove of an MHC class I protein complex. Class I here refers to classical class I molecules.
Identifier: GO:0002502
Parent terms: is a peptide antigen assembly with MHC protein complex; part of MHC class I protein complex assembly; part of antigen processing and presentation of peptide antigen via MHC class I
